Disease: hereditary hypophosphatemic rickets with hypercalciuria
Species: Rattus norvegicus
Database: Rat Genome Database disease ontology annotations
Description: A rickets that has material basis in increased serum 1,25-dihydroxyvitamin D levels and increased intestinal calcium absorption and is characterized by the presence of hypophosphatemia secondary to renal phosphate wasting, radiographic and/or histologic evidence of rickets, limb deformities, muscle weakness, and bone pain.
Identifier: DOID:0050947
Synonyms: AUTOSOMAL RECESSIVE HYPOPHOSPHATEMIC BONE DISEASE; HHRH; hypercalciuric rickets; hypophosphatemic rickets with hypercalciuria; SLC34A3-RELATED CONDITION; SLC34A3-RELATED DISORDERS
Parent terms: is a digenic disease; is a Hypercalciuria; is a Familial Hypophosphatemic Rickets
Evidence codes: ISO sequence orthology; ISS sequence or structural similarity

Genes annotated directly (3):
- Pth (parathyroid hormone): ISO PMID:19570882
- Slc34a1 (solute carrier family 34 member 1): ISO PMID:16358215; ISO PMID:19570882; ISS from MouseDO
- Slc34a3 (solute carrier family 34 member 3): ISO from CTD; ISO from OMIM; ISO from ClinVar PMID:16358214
